GO term: ventricular zone neuroblast division
Species: Gallus gallus
Database: Gene Ontology annotations
Description: The proliferation of neuroblasts in the ventricular zone of the cerebral cortex. The neuronal progenitors of these cells will migrate radially.
Identifier: GO:0021847
Synonyms: neuroblast division in ventricular zone
Parent terms: is a forebrain ventricular zone progenitor cell division; is a forebrain neuroblast division
Aspect: biological process
Evidence codes: IBA biological aspect of ancestor

Genes annotated directly (1):
- DCT (dopachrome tautomerase): involved in, IBA
